# SNU-182

Organism: Homo sapiens
Source: Enrichr library DepMap WG CRISPR Screens Broad CellLines 2019
Set type: genes whose CRISPR knockout reduces the fitness of a cancer cell line
Resource: https://depmap.org/

Genes (391):
MTRFR, TSR3, SPICE1, RPIA, DYNLT1, KRTAP5-9, CHTOP, NDUFA5, ASB6, CD27, RRAGC, MYO15A, TLK2, SETD5, UBE2Z, UQCC3, ABHD17A, MRPS30, SUDS3, UQCC1, IPPK, SLC25A18, TRIM49C, EP300, KCNJ12,
DHX38, TM2D1, KLF5, PAXIP1, ERCC4, C8orf33, NBPF15, ATIC, WDR83, NDUFAF1, MRPS2, DDX19B, UCHL5, TUBA8, SNRPA, EXOC2, CIAO2A, AKR7A3, TSC22D2, COPS9, SNAP29, NMNAT1, ATP5MK, UQCC2, ILK,
SIRPA, RBX1, TMEM167A, DEXI, TFAP4, MAP2K1, WDR86, PRP4K, PTRH1, NOA1, WASHC4, TRAPPC13, TROAP, DERL2, FIS1, NPIPA5, LRRC75A, CUL7, HMBS, TOP3B, RNF181, C12orf56, VPS37C, RBM33, ZNF785,
ATP5PB, COQ7, CLCC1, KMT2D, CAPN3, REST, SLC25A28, YBEY, SOCS3, MRPL44, PRODH, CERCAM, STK40, GOLGA6L10, NDUFB2, ANKRD11, SBK1, LCMT2, UBIAD1, TBX1, GRAMD2A, GID4, TAMALIN, RAD1, YAP1,
MEMO1, CAB39, NFATC2IP, DPY30, NDUFAF4, SMCHD1, RAB11A, MGAT1, TXN2, DPH2, PCNX3, CACNA1A, ASH2L, GTF3C3, MAEA, MMAB, EML6, NDUFS3, DPF2, FPGS, TAF4, PFAS, SEC23IP, PPP2R2A, BICDL2,
NUP50, NPIPB6, YBX2, CNEP1R1, MRPL46, PARN, YPEL3, GON4L, KCTD10, ACSL3, TUFM, PARD6B, EIF3J, SHE, SLC25A1, MYCBP, AAAS, TBC1D10A, WDR48, PPME1, SYVN1, FHIP2B, ARHGAP11A, EEF1E1, ATP5PF,
ZNF174, PTCD1, MYRF, GJD4, ZNF205, REXO2, AAK1, FIMP1, RFC1, TAF3, TRNP1, SERF2, DIDO1, PMM2, CCDC74B, MXRA7, AHCYL1, TEF, MTRF1L, SSB, ITGAV, MYO18A, OPA1, SRD5A3, RBM4,
ARID2, RPUSD4, GOLGA6B, LRWD1, SLC39A10, EAF1, MED27, RPL13A, MOK, POLE3, SOS1, LMNB1, COX11, NUDT16L1, SLC25A25, RAC3, ZDHHC8, GLRX3, GRIN2A, SHISAL2A, MICOS13, LRRC10B, ABCG1, NDUFS1, NDUFS8,
CHTF18, TNFRSF8, YME1L1, ARPC2, NEMF, NUDT17, FH, RPUSD3, POLG, DNAJC13, MARCHF5, RANBP3, UBE2G2, ZFR, ATXN7L3, NDUFAF7, TXNDC17, MS4A15, SMARCA5, HIF1AN, PGA3, CCNE1, MTRNR2L1, C19orf25, ZNF688,
GTF2I, COX6A1, AMD1, BOLA2, DTHD1, SMARCA4, VPS39, NAGLU, NPIPB5, PRRC2C, ESPN, ATP5PO, CBFB, ALKBH5, LLPH, MRPL37, CPAMD8, ARHGAP11B, SOX15, FBXO11, NSUN4, CTDNEP1, NSRP1, BRAP, WARS2,
ABCC6, MATR3, ADAT3, NDUFB7, LIN54, CDCA3, P2RX6, MEN1, NDUFC2, HNRNPUL2, CD2BP2, SDF2L1, RAD54L2, MRM3, TMEM208, MRPL48, XYLT2, CCDC43, PSAT1, ZNF629, NUFIP1, MED31, CARS2, TAF6L, SRRD,
GATC, GOLGA6D, WDTC1, SSR2, MRPS28, MAPK14, CREBBP, SURF4, WASHC2C, ZNF281, MRPL51, UMPS, ABT1, PUS1, RPL35A, ZNF133, LUC7L2, PABIR1, ACD, NDUFB9, COX6A2, PALB2, KHDC1, ITGB5, TUBD1,
MRPL47, TTLL11, KIF22, BRMS1, RHEB, MIB1, DDX39B, WWTR1, FADS2, PCM1, COA6, TUBA3C, TRMT2A, SNRPB2, CCDC144NL, PDCL, LIN7C, OR4N2, UBAP2L, SMAGP, ATP5MG, TRPV2, GOLGA8N, CAND1, FAM219A,
FAM86C1P, MAP3K11, ASS1, WRN, EPB42, VPS37B, SLC3A2, INO80E, INO80B, EPC1, IGHMBP2, COX10, KCNA10, UPF3A, ACTR5, KLF16, THUMPD1, KLF7, GADD45GIP1, NSMCE4A, VCPIP1, DPH1, SAYSD1, ZNF335, CCDC78,
FANCF, TM2D3, TRIT1, ITGB3, MCAT, CYP27B1, TMED10, TM2D2, SAP130, VPS54, TIPRL, UBB, MS4A8, LAMTOR1, YPEL1, RNF25, TMCO5A, CNPY2, TRMT10C, DSCC1, TRUB2, ABCB10, MS4A6A, CS, PARD3,
GOLGA6L6, ADAMTS7, ARHGEF7, CKS1B, SIVA1, NDUFB3, HEATR3, FUBP1, EXT2, KRT18, DGCR6L, OGFR, PAGR1, TVP23C, HCFC1R1, CLPX
